positive regulation of natural killer cell chemotaxis
Mus musculus, Gene Ontology annotations

Any process that activates or increases the frequency, rate or extent of natural killer cell chemotaxis.

Identifier: GO:2000503
Parent terms: is a positive regulation of lymphocyte chemotaxis; is a regulation of natural killer cell chemotaxis
Regulates: positively regulates natural killer cell chemotaxis
Aspect: biological process
Evidence codes: IDA direct assay; IEA electronic annotation; IMP mutant phenotype; ISO sequence orthology; ISS sequence or structural similarity

Genes annotated directly (5):
- Ccl5 (C-C motif chemokine ligand 5): involved in, IEA; ISO
- Xcl1 (chemokine (C motif) ligand 1): involved in, IDA PMID:9029087; ISS
- Ccl7 (C-C motif chemokine ligand 7): involved in, IEA; ISO
- Ccl3 (C-C motif chemokine ligand 3): involved in, ISS
- Cxcl14 (C-X-C motif chemokine ligand 14): acts upstream of or within, IMP PMID:23688424
